Set: SQ1
Species: Homo sapiens
Database: Harmonizome dataset CCLE Cell Line Gene CNV Profiles
Description: A immortal human cell line cell that has the characteristics: Human cell line derived from lung squamous cell carcinoma. Many granules are found in cytoplasma. HLA-A 11/24. TKG0301 (Deposited from Tohoku Univ.). (Cell Line Ontology, CLO_0050049)
Set type: cell line
Association: gene-cell line associations by copy number variation of gene across cell lines
Measurement: copy number variation by microarray

High copy number (1982):
LINC01191, ACACA, SLC35F5, DHRS11, MYO19, LOC440434, TADA2A, ZNHIT3, SYNRG, DDX52, C17orf78, MIR2909, LHX1, ACTR3, MRM1, DUSP14, YWHAEP7, GGNBP2, PIGW, LOC100499194, HNF1B, AATF, CMIP, MIR4782, FOXD4L1,
ZNG1B, FAM138B, WASH2P, DDX11L2, HLA-DQA1, RABL2A, COMMD10, TBC1D3H, SFRP1, TRIM36, SPIN2A, GINS4, GOLGA7, GPAT4, TRIM64, PLAT, SDHAP2, MIR570, MIR486-1, AP3M2, NKX6-3, MRC1, UGT2B28, LINC01304, TBC1D3C,
TBC1D3B, RNASEH1-DT, RPS7, COLEC11, RNASEH1, ADI1, TRAPPC12, ALLC, ARL13A, XKRX, TUSC7, ZC3H8, ZC3H6, RGPD8, MERTK, TMEM87B, ANAPC1, FBLN7, FBH1, ANKRD16, IL15RA, LOC100130992, EBLN1, MIR3155B, MIR3155A,
ECHDC3, MUC20, RBM17, USP6NL, GDI2, LINC00710, SFTA1P, CELF2-AS2, IL2RA, TRMT2B, PITRM1-AS1, PITRM1, IL1A, IL1B, IL36RN, IL36A, IL36B, IL38, IL37, IL36G, LINC01106, KLF6, ARL5B, NSUN6, RPP38,
RPP38-DT, UPF2, PPIAP30, ACBD7, OLAH, MINDY3, DNAJC1, SLC20A1, FLJ42351, CHCHD5, POLR1B, TTL, PTF1A, MSRB2, KAT6A, SPAG6, LOC100499489, COMMD3, PROSER2-AS1, PROSER2, ACTR3BP5, LINC00999, CELF2, NUDT5, MASTL,
YME1L1, ACBD5, LRRC37A6P, MIR4480, LINC00700, SLC39A12-AS1, SLC39A12, ANK1, ASB13, PFKP, SFMBT2, AKR1C8, LINC00882, ITIH5, CCDC54, AKR1C3, PCNP, TRMT10C, LOC283070, CKAP2L, MIR4675, CALML5, UCN3, CALML3, TUBAL3,
NET1, TEFM, CUBN, PHYH, MCM10, UCMA, ZBTB11-AS1, NMT2, ETV7, ZBTB11, RPL24, FAM171A1, ITGA8, ARMC3, PDCL3P4, PRKCQ-AS1, CEP97, NXPE3, PRKCQ, APBB1IP, FAM238B, PDSS1, GAD2, FAM238A, COMMD3-BMI1,
BMI1, MYO3A, TASOR2, OPTN, CDC123, NFKBIZ, ANKRD26, LOC152225, MIR4733, DPRXP4, DIP2C-AS1, MIR5699, RNF135, ADAP2, COL8A1, LINC00200, CAMK1D, RAB18, TMEM35A, PTCHD3, LINC00705, MANCR, CACNB2, IGSF11-AS1, AKR1E2,
CDC50CP, AKR1C6P, SLC35G3, IDI1, IDI2-AS1, AKR1C4, NLE1, RAD51D, FNDC8, IDI2, GTPBP4, MIR198, MIR1915, MIR1915HG, ITIH2, WDR37, SKIDA1, KIN, ATP5F1C, MIR603, TAF3, FSTL1, GATA3-AS1, AKR1C1, GATA3,
MIR1265, PLAC8, COPS4, PRPF18, CCDC3, BEND7, GPR158-AS1, ST8SIA6-AS1, CDNF, SUV39H2, PSD4, HSPA14, TRDMT1, LRRC58, AA06, HACD1, NR1I2, GPR156, LNP1, GSK3B, TGIF2LX, UPK1B, B4GALT4, SRPK1, SLC26A8,
MAPK13, BRPF3, MAPK14, PNPLA1, RSU1, OTUD1, AKR1C2, WDFY3-AS2, BNIP5, PXT1, KCTD20, GJD4, PLXDC2, TEX55, NEBL-AS1, TUBB8, ABI1, CDS1, ADARB2-AS1, C10orf67, MIR193A, MIR4725, MIR365B, ZPLD1, PRTFDC1,
RFFL, RAD51L3-RFFL, THNSL1, ENKUR, TOMM70, LINC00701, STK38, TMEM132E, SH3GL1P2, ARB2BP, SENP7, LYZL2, MAP3K8, VIM, SLFN5, UNC45B, ADARB2, SLFN12, IMPG2, MIR3921, DCLRE1C, SLFN13, MIR604, LARP4B, COQ2,
HPSE, SEC31A, GPAT3, THAP9-AS1, ZNF830, CCT6B, ARHGAP21, PAX8-AS1, SCD5, MIR575, LINC00575, THAP9, LIN54, MIR548M, TENT5D, TAF9B, NRP1, LOC399715, JCAD, CFAP91, MTPAP, COX17, POPDC2, FAM107B, GTPBP8,
PLA1A, ARHGAP31, ADPRH, CD80, TMEM39A, TIMMDC1, POGLUT1, CD86, SUZ12, EIPR1, MIR4796, CPXCR1, SEPHS1, CASR, FZD8, MIR4683, CISD2, UBE2D3, UTP6, NEBL, ENOPH1, HNRNPDL, ALCAM, HNRNPD, ATAD5,
ZNF438, LINC00838, ITGB1, DUBR, POLQ, TMEM132E-DT, MIR4724, KIF5B, NDUFB4, RABL3, HGD, DDIT4L, GTF2E1, LIG3, NIT2, RMP64, EMCN, MIR4446, SPICE1, SIDT1, CFAP44-AS1, CFAP44, ZMYND11, SLFN11, OMG,
EVI2B, RAB11FIP4, SRSF3, MIR3925, H2AZ1, LOC256880, HCLS1, LSAMP, CIP2A, TMEM150C, TBC1D23, NECTIN3-AS1, NECTIN3, FRMD4A, TBC1D29P, LRRC37BP1, PTCHD3P1, LYZL1, LINC00707, ZBED2, CD96, CRLF3, SLFN12L, ADGRF4, OPN5,
WDFY3, ST8SIA6, SLFN14, PEX12, SNORD7, TMEM45A, SEPTIN7P9, PLCXD2, CBLB, MIR938, PATJ, MIR567, C3orf52, HELQ, MRPS18C, ABRAXAS1, GCSAM, SUZ12P1, ZEB1-AS1, TBX22, P2RY10, ITM2A, LPAR4, MIR4328, RTL3,
CYSLTR1, GPR174, IL2, ADAD1, SLC9C1, ILDR1, DTX3L, SH3GL1P1, TAGLN3, WDR5B, FAM162A, MIX23, CSTA, ABHD10, TMPRSS7, PARP14, ZNF33A, PHLDB2, PARP15, BMP3, PRKG2, CMSS1, FILIP1L, ABI3BP, ARHGAP12,
FGF2, CDKN1A, MLLT10, SLC49A4, LOC100129550, ZCCHC12, DOCK11, IL21, CETN4P, BBS12, BLTP1, MTRNR2L7, PRDM5, BDH2, SLC9B1, SLC9B2, COPRS, NFKB1, ZNF33BP1, ZNF248, NKX6-1, HHLA2, PTCHD4, MYH15, BOK-AS1,
PDIA5, SEC22A, RETNLB, TRAT1, MYLK-AS1, HACD2, ADCY5, KLHL4, DNAJB14, DAPP1, LAMTOR3, MTTP, TRMT10A, SLC15A2, STXBP5L, NAA50, USF3, EAF2, PLA2G7, SLC25A27, TDRD6, ENPP4, ANKRD66, RUNX2, EVI2A,
MKX, ARGFX, PGK1, DIP2C, LINC00635, MIR4451, LINC01088, CD200R1L, CD200R1, BTLA, GAP43, SLC35A5, ZNF37A, HSD17B7P2, CWF19L2, DZIP3, PAX8, IFT57, DRD3, CD200, ZNF80, QTRT2, CD2AP, ANKRD50, FGF5,
PARP9, KPNA1, HSPBAP1, ZNF25, MEIG1, NUDT6, SMIM43, ANXA5, PP12613, CCNA2, EXOSC9, BBS7, RAB44, MYLK, TRPC3, OR5H14, OR5AC2, OR5H1, OR5H15, GABRR3, BOC, IL13RA1, LONRF3, WDR44, MIR1277,
SEMA5B, CENPE, TNFRSF21, PIP4K2A, ADGRF2P, ADGRF1, PPP3CA-DT, CREM, LINC01205, DPPA4, ATP6V1A, TACR3, FBXO40, ADH7, ARL6, C4orf17, GIMD1, AIMP1, ZDHHC23, OR5H6, CCDC191, GUCA1C, MIR586, LINC01216, MIR1973,
GOLGB1, IQCB1, ENPP5, RCAN2, CYP39A1, MEP1A, LOC100129055, ODAD2, MPP7, BAMBI, LINC00837, WAC-AS1, WAC, ATG3, UGT8, MIR577, LINC00636, CCDC80, NDST4, IL1RN, NAP1L3, FAM133A, BBX, ARHGEF38-IT1, CORO6,
CCL2, CCL7, ZMAT4, CCL11, CUL2, PPA2, CCDC14, ROPN1, LRRC37B, CD47, DMP1, DSPP, ARSJ, GMCL2, PPP3CA, HNRNPAB, PHYKPL, MIR568, MIR5002, UMPS, TIGIT, NDNF, DKK2, NFKBIE, MIR4647,
SLC35B2, TMEM151B, HSP90AB1, DRC5, OR5K1, CLDND1, GPR15, OR5K2, CXXC4, CPOX, C1QL3, NEUROG2, MIR302D, MIR302A, MIR302B, MIR302C, MIR367, MIR1243, ZGRF1, LARP7, NUP210P1, ARGFXP2, ST3GAL6-AS1, MANBA, PPIL1,
C6orf89, PI16, MTCH1, CPNE5, PRDM8, MAD2L1, NKRF, SEPTIN6, C3orf22, TXNRD3, CHST13, UROC1, RIOX2, ZXDC, CFAP100, ZEB1, RHOT1, CRYBG3, SNORD96B, MIR3978, NXT2, GUCY2F, MRPL14, SLC39A8, LINC00488,
C3orf85, CCDC167, CMTR1, TBC1D22B, DPPA2, NAA11, GK2, OR5K4, MIR3134, OR5K3, MIR4642, KLF15, GSTCD, PSMD11, SLC29A1, TBCK, OR5H2, PARD3, LINC00989, EPC1, GRAMD1C, IBSP, ADH1C, ADH1B, ADH1A,
PCNAP1, ADH6, MAGT1, ATP7A, PGAM4, COX7B, MYOZ2, LINC03040, GOSR1, VEGFA, MIR5705, PIM1, ALG1L1P, FAM86JP, LINC01512, CPD, CLIC5, TET2, ARHGEF38, GTPBP2, PCAT4, CCL8, CCL13, PAPSS1, INTS12,
PAQR3, TP53I13, GIT1, ABHD15, ANKRD13B, GAS2L2, MMP28, PGBDF, RASL10B, ANXA3, TRPC5OS, TRPC5, AP2B1, ADGRF5, CCL23, MIR1911, MIR1298, ZBTB20-AS1, TNIP3, MUC13, PRB2, TMEM63B, CAPN11, SPATS1, TRAM1L1,
LINC01094, SH3BGRL, BRWD3, HMGN5, C4orf36, AARS2, ALDH1L1-AS1, ALDH1L1, SLC41A3, TIFA, AP1AR, ALPK1, PTER, ST3GAL6, CHM, MAP9, NPY2R, TFAP2B, TFAP2D, FGD2, ALDH1L1-AS2, MIR4462, MDGA1, STEEP1, UBE2A,
MIR766, SLC25A5-AS1, PGRMC1, SLC25A5, MIR632, NF1, ZNF207, TMEM164, CAPN6, PSMD10, KCNE5, DCX, CRIPTO3, CDK5R1, GNRHR, UBA6-DT, STAP1, CENPC, RNF8, TMEM98, TMPRSS11D, NPNT, HSD17B13, LOC100506746, ADH5,
C4orf33, HSPA4L, PLK4, SLC25A31, SEC61A2, ADH4, ATRX, ARLN, USP53, FABP2, SPARCL1, HSD17B11, NUDT9, MRPS18A, MIR548I1, RAB7A, CCL1, SGMS2, MAD2L1BP, LINC01061, MIR5704, LYZL6, RDM1, CCL5, TAF15,
CCL16, NHP2, RMND5B, CCL14, ALG13, CCL15, MIR423, MIR3184, CCL15-CCL14, SNORA35, MIR1912, MIR764, MIR1264, PROP1, NSRP1, CCL18, GLO1, MAGEE1, ITGB5, PITX2, CDC5L, PGK2, RHAG, CRISP3, CRISP2,
ENPEP, KCNK5, KALRN, GUCY1B1, TDO2, ASIC5, SAYSD1, GLP1R, KCNK16, KCNK17, CHCHD6, DCBLD2, SOWAHD, UPF3B, RPL39, NDUFA1, SNORA69, RNF113A, CUL4B, RPL23AP7, SEC24B-AS1, PLXNA1, KLHL8, PRB1, KIAA1210,
ACSL4, SMARCAD1, CCL3, C17orf75, UBA6, TSC22D3, RHBDL3, MIR4329, AMOT, CHRDL1, ATG4A, COL4A6, VSIG1, LOC653712, CFAP92, ACKR4, RTL9, ACAD9, GP9, HSP90AB3P, EFCC1, RAB43, CNBP, LOC100506122, TMEM217,
UBA5, NPHP3, NPHP3-AS1, TMPRSS11A, TMPRSS11GP, PIK3R4, COL6A6, FTLP10, TMPRSS11B, TMPRSS11BNL, ABTB1, PODXL2, MCM2, TPRA1, RHO, H1-8, EIF4E, MIR3684, LOC100507053, METAP1, EFCAB12, INTU, MBD4, IFT122, ACAD11,
DHTKD1, NPHP3-ACAD11, HMGB2, HAND2, HAND2-AS1, SAP30, SCRG1, RSPH9, SPACA3, FGF16, PDHA2, CCL4, PCDH10, ASTE1, METTL14, NUDT16, LOC339874, NUDT16L2P, HPGD, FAT1, NEK11, FAT4, MIR2054, MIR5092, HEG1,
HPGDS, SLC12A8, SPOCK3, SEC61A1, SPRY1, LINC01091, LEF1-AS1, CYP2U1, POLH, HADH, MIR4276, CFAP299, TOPBP1, CDV3, TRH, BFSP2, ADAM29, LOC90246, BMP2K, ROPN1B, HEATR9, EFCAB5, TMCC1-DT, N4BP3, UFSP2,
LRP2BP, ANKRD37, PDLIM3, CFAP96, CCDC110, TMIGD1, RLIM, MIR448, FRAS1, TEX13A, CDX4, NAP1L2, NAP1L6P, OSBPL11, LOC100131047, MAGEE2, TTC3P1, PBDC1, AADAT, DNAH8, FAM241A, MIR4797, DLG1-AS1, C6orf141, RPS6KA6,
LINC00290, SLC10A4, DNAJB8-AS1, DNAJB8, GATA2, PTPN13, ZAR1, H1-10-AS1, HMCES, COPG1, H1-10, TMEM255A, ZBTB33, ATP1B4, RHOXF1, NKAPP1, CT47A7, CT47A4, CT47A3, CT47A2, CT47A1, CT47A9, CT47A8, GLUD2, CT47B1,
CT47A6, CT47A5, CT47A12, CT47A11, CT47A10, MCTS1, C1GALT1C1, LOC645513, BTBD9, ANTXR2, CEP44, FBXO8, ABCG2, DUX4L7, PKD2, SNORA7B, RPS26P11, SLC25A43, HSP90AA6P, RPL32P3, KLHDC3, GNMT, CNPY3, PTCRA, MEA1,
RRP36, PPP2R5D, PEX6, CUL7, MRPL2, TJAP1, LRRC73, DLK2, POLR1C, YIPF3, XPO5, TTBK1, ZNF318, SLC22A7, CRIP3, MID2, ABCC10, SPP1, SERTM2, IRS4, AMMECR1, CAMK2D, GALNT7, ISY1, ISY1-RAB43,
SYNPO2, TF, ATOH1, ELOVL6, ANK2, DNAJC13, GLYATL3, MGLL, SLED1, EPHA5-AS1, ACSL1, SOWAHB, PDE5A, MIR3945, LOC731424, TDRG1, LINC00951, ACP3, LARP1B, ACOXL, PLXND1, PABPC4L, MELTF-AS1, ZNF148, CEP170P1,
SENP5, CCNI, FAM86HP, SEPTIN11, CEP19, SEC24D, PAK2, PIGX, ATP2C1, MRPL3, SNORA58, PGRMC2, SLC10A6, RUVBL1, EEFSEC, SSH2, SEC24B, SNHG8, SNORA24, SLAIN2, UGT2B4, NEK1, TLL1, GLRA3, RPN1,
LINC01565, STOX2, MRPL1, XIST, MIR374A, MIR374B, MIR421, MIR374C, ZCCHC13, MIR545, SNX4, PCDH18, OSTC, ETNPPL, RPL34, MEPE, SLC6A4, BLMH, MAP2K4P1, PABPC1L2B, PABPC1L2A, APOBEC2, OARD1, TSPO2, TREML1,
NFYA, UNC5CL, DEFB114, DEFB113, ADCY10P1, BANK1, DEFB133, CRISP1, STPG2, LRFN2, CYLC1, BDH1, STBD1, PCYT1A, LINC00885, HERC5, HERC6, PYURF, PIGY, TM4SF19, DYNLT2B, TM4SF19-DYNLT2B, COL23A1, SLC6A14, SLC51A,
CT83, PPM1K, ZDHHC19, F3, BCL2L11, MIR4450, CLCN3, HPF1, ARL10, KIAA1191, CLTB, CFI, PLA2G12A, CASP6, HIGD2A, NOP16, SRPRB, RAP1GDS1, MCUB, UGT2A3, LAMP2, IGSF11, COL6A5, SH3RF1, FYTTD1,
CXCL13, GASK1B, EPHA5, DNPH1, SRF, CUL9, LHFPL1, TEX13B, NDST3, LEF1, TLR3, RNF168, UBXN7, SMCO1, LOC643486, WDR53, CBR4, KBTBD12, TBC1D9, LINC01093, HELT, ABHD18, MELTF, MFSD8, NOAZFP,
CCNG2, MIR4523, PALLD, DACH2, TMCC1, NRROS, NCBP2AS2, RNU6-34P, RNU6-33P, NCBP2, PRSS12, PIGZ, POU3F4, FAM218A, TRIM61, EGF, LOC202181, PDLIM5, CRYBA1, GAR1, RRH, LRIT3, SLC7A11, SPATA4, SPCS3,
TRIM60, TMEM192, CNOT6L, DEFB112, DEFB110, RPL34-DT, MFAP3L, TAF7L, CENPI, TIMM8A, DRP2, MGC45800, SLC16A2, JPX, SORBS2, FAM153CP, PWWP3B, LOC100506085, MAB21L2, AFF1, TREM2, RAB9B, TRAPPC11, RWDD4, MORC1,
KIF6, HDX, RNF150, RASGEF1B, LRCH3, FAF2, RNF44, AGTR2, CASP3, PABPC5, CENPU, SMIM31, ZNF711, NKAP, COL25A1, CLDN22, CLDN24, C3orf36, LOC389247, ING2, CDKN2AIP, SIMC1, NALF2, MIR922, TMEM144,
FLJ44635, PIN4, ERCC6L, RTL5, RAB6B, PTK7, PRPS1, PAK3, PLS3, GK3, MSMO1, MIR578, OCIAD1, LOC728175, RPA4, LINC00499, LINC00616, LOC340017, UCP1, CSTF2, MOCS1, DAAM2, ART3, NUP54, TSPAN5,
FNIP2, NEXMIF, XXYLT1, GUCY1A1, FAM13A-AS1, MTNR1A, APELA, GPRIN3, POF1B, MIR548G, LINC00879, NUFIP2, ABCD3, TIGD2, VCL, ASB5, C4orf46, ETFDH, WDR17, LSG1, SUPT3H, PLAU, C10orf55, FAM43A, TAOK1,
CFAP97, RPL35A, HNRNPH2, GLA, ARMCX5, TMSB15A, NXF4, GPRASP2, GPRASP1, ARMCX5-GPRASP2, GPRASP3, SLC25A4, FTX, MIR1305, RADX, RIPPLY1, CLDN2, SULT1E1, CSN2, CSN1S1, SNX25, CTSO, WWC2-AS2, CIBAR1P2, AGA,
PEX39, RPL7L1, ZCCHC18, LOC286437, TREML3P, PLP1, TREML2, PJA1, MIR4641, HTN1, HTN3, STATH, FOXP4, CSN1S2AP, OCIAD2, ANXA10, SVIL, SCARB2, FAM47E-STBD1, FAM47E, CDHR2, HERC3, NAP1L5, UBE2DNL, SNCB,
MIR4281, EIF4E1B, ALG1L2, RCHY1, THAP6, AMOTL2, TSPAN17, RUBCN, MIR548D2, MIR548AA2, DDX60L, KLC4, SLCO2A1, RPS4X, CITED1, PHKA1, GCNA, CXCR3, ELMOD2, SPMIP2, MIR3688-1, MIR3688-2, ANAPC13, MIR4788, KY,
RUFY3, AP3M1, PYDC2, NOCT, PDZD11, GDPD2, DLG3, P2RY4, AWAT1, CEP63, TEX11, NEIL3, TECRL, B4GALT7, SYTL4, TNMD, SRPX2, SMR3B, NOX1, GMNC, IRF2, UGT2B7, ANP32CP, DCTD, COL4A5,
CCDC158, CXCL11, CXCL10, FLJ38576, PPID, ENPP6, F11, IL15, TENM3, TKTL2, NPY5R, NPY1R, LGALS9, TMA16, RAPGEF2, FGFR4, NCR2, USO1, ZFAND3, G3BP2, KSR1, HK3, ZNF346, FAM13A, ATP13A3,
ATP13A3-DT, GP5, CPN2, LRRC15, LINC00887, ABCA4, F11-AS1, HES1, TREML5P, TREML4, TREM1, QRFPR, LOC100507391, DCLK2, VEGFC, SYT14P1, LOC550113, UTS2B, ZDHHC15, ABCB7, RTL4, RPL36A-HNRNPH2, ARMCX6, ARMCX4, ARMCX1,
BTK, RPL36A, BEX1, NXF5, TCEAL2, ZMAT1, BEX5, LINC00630, RAB40AL, TCEAL6, TSIX, RNF128, MXD3, PRELID1, RAB24, NRK, SERPINA7, LMLN, SULT1B1, TBCC, ATP6V0CP3, BICRAL, TRIML2, NSD1, UGT2A1,
PPY2P, ZFP42, FAM199X, ESX1, UGT2A2, TMEM31, GLRA4, TRIML1, CSN1S2BP, PRR27, FDCSP, ODAM, CSN3, DDX60, SHROOM3, OPRPN, JADE1, GPRIN1, CDKL2, ODAPH, MGC2889, PLAAT1, ATP13A5, APOOL, AKAP14,
OGT, INGX, NLGN3, FOXO4, SNX12, IL2RG, MED12, CXorf65, OSTN, ARHGAP29, TNK2, CABS1, AMTN, LOC100132741, LINC00891, HDAC8, PFN3, F12, GRK6, SLC34A1, PRR7-AS1, PRR7, CXCL9, SCOC-AS1, SCOC,
CLGN, RGS14, LMAN2, UTP3, JCHAIN, ENAM, KLKB1, CYP4V2, TFG, CCDC50, GATB, BMPR1B, ARR3, RAB41, KIF4A, SLC7A11-AS1, MIR548AN, TSPAN6, GLUD1P3, BMS1P4, RYK, LOC441025, MMUT, GRSF1, PARM1,
LYRM9, NOS2, RXFP1, LOC339975, CWH43, PRSS48, GRIA2, PGC, DRC9, TFEB, UIMC1, MDFI, AMPH, MYO18A, DCK, ARHGAP36, UNC5A, GLRB, PRPH2, AFG2A, ARMCX3, NXF3, ARMCX2, HTR2C, TBC1D8B,
CHIC1, MORF4L2-AS1, MORF4L2, TCEAL3, TCEAL1, TCEAL4, MUC7, UBR2, LOC647323, DPPA2P3, KRT18P55, EFNB1, MIR1468, GC, DBN1, KLHL2, FAM193B, TMED9, PDLIM7, DDX41, DOK3, FGG, FGA, FGB, TMEM207,
MIR4522, WSB1, SATL1, CLDN16, EPHA6, MGARP, NDUFC1, TAF1, NONO, ITGB1BP2, GJB1, ZMYM3, CLDN1, SPANXD, CXCL2, ANKRD30A, SMR3A, FRYL, AMBN, NHSL2, SLC7A3, SDAD1, CHCHD1, POFUT4, SEC24C,
TMEM44-AS1, TMEM44, SNCA-AS1, RBM41, CPE, ANKRD18DP, SNCA, MGST2, UBQLN2, NAF1, PCCB, PCDH19, NAAA, SNAR-I, ELF2, BTC, PPEF2, ACAP2, FRS3, TOMM6, PRICKLE4, EPGN, PIPOX, UNC5C, RAP2C,
STK26, MOB1B, WWC2, LRAT, RBM46, FRMD8P1, ADGRG7, PYY2, COL6A4P2, DCHS2, NLK, YIPF6, FAM149A, RAB33B, SEBOX, MIR4723, VTN, VMA12, SETD7, SNORD4B, SNORD4A, TLCD1, SNORD42B, SNORD42A, RPL23A,
RAB34, PLRG1, FHIP1A, SFRP2, MAGEC3, LAS1L, ZC3H12B, NAA15, TBC1D3P5, ZSWIM8-AS1, NDST2, ZSWIM8, KCNIP4, DNAAF6, NUP62CL, LUZP4, RBMXL3, CCNY, SH3D19, CAMK2G, SNORD73A, UGT2B11, MARCHF1, OPA1-AS1, COX18,
FRMD7, APLN, OCRL, ARFIP1, POU4F2, ENOX2, IL1RAP, TMEM97, IFT20, BEX4, BEX2, BEX3, TCEAL9, TCEAL7, SEZ6, RNF175, TLR2, MSL2, MIR4732, MIR451B, MIR451A, MIR144, PCDH11X, TRERF1, AMER1,
ASB12, TRAF4, SLC25A53, STARD8, BYSL, MED20, SARM1, NEK8, PROCA1, POLDIP2, TNFAIP1, P3H2, SMARCA1, NPFFR2, SUPT6H, ARHGEF9, SDF2, PF4V1, CXCL1, XRCC6P5, AREG, OPA1, NSUN3, RPS3A, MIR3140,
DHFR2, ANXA2P1, ZXDB, FHDC1, USP49, ANKRD17, GPM6A, TIGD4, TPRG1-AS2, OR13H1, SASH3, TMEM154, HS6ST2-AS1, MBNL3, MND1, GUCA1B, MRPS10, SLC25A14, TMEM131L, RAB33A, ZNF280C, LSM6, LINC01095, MIR384, SLC10A7,
TMPRSS11F, TPRG1, TCEAL8, TCEAL5, USP38, SLC13A2, ERAL1, PHF12, DHRS13, FLOT2, STAG1, TAF8, C6orf132, GUCA1A, HEPH, MTMR8, PDGFC, CXCL3, CCND3, EDA2R, PPBPP2, FAM222B, AR, OPHN1, PKHD1,
SLC46A1, MAGEC1, PF4, CXCL5, PPBP, ACTRT1, EREG, STX19, MIR676, AWAT2, OTUD6A, DGAT2L6, CENPQ, ZXDA, RRAGB, EPHB1, CXCL6, CXCL8, TRIM2, ARL13B, SPAG5-AS1, SPAG5, RSKR, ALDOC, ZC4H2,
BLTP2, ADGRL3, LRCH2, IL13RA2, PABIR2, INPP4B, ZNF827, MIR944, LOC728040, IGSF1, MIR4453HG, MIR4453, BCORL1, ZDHHC9, ELF4, XPNPEP2, AIFM1, TFDP3, USP26, GPC4, MIR18B, MIR92A2, MIR106A, MIR363, MIR20B,
MIR19B2, CCDC160, MIR450A1, MIR450A2, MIR424, MIR503, MIR450B, MIR542, MIR503HG, AFM, GPR119, RBMX2, LOC100129520, IL20RB, PPP2R3A, RAB40A, MIR223, FBXO45, IL1RAPL2, SOX14, AFP, ALB, FOXN1, PIGS, UNC119,
SPIN4, TTC29, SLC35G2, NCK1, MIR548T, RTL8B, RTL8C, A4GNT, PHOX2B, MMAA, C4orf51, FAM66C, FIRRE, LPP, MIR504, FGF13-AS1, FGF13, FOXL2NB, FOXL2, NME9, UTP14A, HPRT1, PHF6, PLAC1, LINC00629,
PDS5A, FAM120C, GUSBP5, GRIA3, MYO1D, EDNRA, ATP13A4, PRR23B, PRR23C, PRR23A, MMRN1, KLF8, EDA, MIR4799, ADAMTS3, RASSF6, DTHD1, LOC344967, MTHFD2L, CLDN18, PISRT1, DBR1, ARMC8, ETDB, PABIR3,
MOSPD1, SMIM10, RTL8A, SMIM10L2B, ZNF75D, HSP90AA4P, SMIM14

Low copy number (725):
AKT1S1, GPM6B, ZNF580, NDP, SAMD15, FBXO16, PNKP, TCP11L1, ZNF595, CCDC106, ZNF93, ZNF581, ZNF876P, VAV1, SLC25A33, APP, U2AF2, ZNF718, ZNF732, TMED8, PCSK5, C9orf57, SIGLEC14, LHFPL4, DDB2,
ACP2, PACSIN3, NR1H3, ARFGAP2, TTLL7, LOC389705, DDAH1, USP20, KLHL13, UBXN4, USP16, CCT8, MAP3K7CL, LTN1, RWDD2B, LINC00113, LINC00314, PIK3CA, CYRIB, MYCBP2-AS1, MIR3665, ACOD1, FBXL3, BTF3P11, CLN5,
ARNT, LINC00161, SCGB2B3P, SLAIN1, HEMK2, SPACA5B, SPACA5, ATP5PF, GABPA, MRPL39, LINC00158, LINC00515, MIR155, IL1RAPL1, OTX2-AS1, MIR155HG, LHFPL6, MIR4759, ADAMTS5, ADAMTS1, LINC00317, LINC00308, MAP4, LOC339622, LINC00347,
LINC00381, CTAGE11P, UCHL3, LMO7DN, KCTD12, BORA, DIS3, LINC00446, EIF4EBP1, ADRB3, GOT1L1, STAR, ASH2L, LSM1, BAG4, LETM2, DDHD2, PLPP5, ZNF703, PLPBP, LOC728024, ERLIN2, ADAM32, HTRA4, TM2D2,
BRF2, ADGRA2, HMGA2, RNF122, DUSP26, PCDH9-AS3, MIR3169, PCDH20, MZT1, RAB11FIP1, PLEKHA2, LINC00320, KCNU1, XPO4, PPP2CB, TEX15, UBXN8, GSR, RBPMS-AS1, JAM2, ACOT9, CYYR1, RBM20, D21S2088E, FRMPD4,
NSD3, LINC01203, MIR3148, SARAF, TMSB4X, FAM9C, ATXN3L, GS1-600G8.3, TLR7, LINC00589, MBOAT4, LEPROTL1, PIBF1, KLF5, INTS9, MIR4288, EXTL3, DUSP4, PTPRD, COMMD6, MIR4287, ESCO2, PBK, MIR3622A, MIR3622B,
SCEL, CDC20B, ELP3, MOSPD2, FANCB, EDNRB, GRAPL, CLU, TTI2, MAK16, CCDC25, FZD3, LINC00348, PNOC, ZNF395, NRG1-IT3, PURG, SMIM18, RBPMS, DACH1, MSI2, TCEANC, EGFL6, RAB9A, TRAPPC2,
LINC02209, DCTN6, RDH13, TACC1, ATXN8OS, MYCBP2, TBC1D4, OR7E156P, PNMA2, CHRNA2, TRIM35, LINC00550, THRB, PCDH9-AS2, EPHX2, PHKA2, PHKA2-AS1, OFD1, KIF13B, GEMIN8, RS1, CDKL5, BEND2, SCML1, RBBP7,
TXLNG, POFUT3, CA5B, INE2, ZRSR2, LINC03042, NEFL, NEFM, SLX4IP, EIF1AX, RPS6KA3, SCARNA9L, MAP7D2, MIR23C, PDHA1, CBLL2, SMPX, YY2, MBTPS2, PHEX-AS1, KLHL34, CNKSR2, PSMG4, WRN, HMBOX1,
RRAGA, TDRD3, GTF2E2, MAGEB6, HCCS, VENTXP1, MSL3, LAMC3, FGFR1, SNAPC3, SCARNA8, MIR548AX, S100G, LATS2, AP1S2, CA5BP1, BMX, GLRA2, NUGGC, GNRH1, PTK2B, ADRA1A, LOC729609, EIF2S3, CXorf58,
ZFX, SAT1, SUPT20HL2, SUPT20HL1, ZFX-AS1, KLHL15, PRDX4, PHEX, SMS, RPS6, PLIN2, ANKRD20A11P, SCARA3, UNC5D, HSPA13, PPP2R2A, ARX, SCARNA23, AMELX, MAGEB18, ZNF638, FGF14, INSL4, SCML2, RAI2,
MIR4768, SYAP1, HAUS6, RLN2, GRPR, ACE2, CLTRN, ASB11, KCTD9, CDCA2, DPYSL2, BCLAF3, VEGFD, APOO, PTCHD1, DDX53, ADAM9, KIT, MIR3152, MIR125B2, MIR99A, MIRLET7C, C21orf91-OT1, BTG3, LINC03147,
RBM11, VCX3A, SAMSN1-AS1, LOC388813, BNIP3L, UGT2B15, PPP4R3C, TASL, PPEF1, TMPRSS15, NHS, REPS2, CTPS2, DENND4C, PIGA, DOCK5, EBF2, CER1, CXADR, C21orf91, MIR101-2, ACER2, INSL6, SAMSN1, ABCC13,
GK, LMO7, DCAF8L1, MAGEB10, TAB3, FTHL17, CDK16, UBA1, INE1, USP11, RBM10, NDUFB11, H2AP, UHRF2, IL33, MIR4665, RANBP6, TPD52L3, MLANA, PSIP1, ERMP1, LINC01549, DYNLT3, CYBB, XK,
LIPI, LINC01235, MPDZ, CD274, ANKRD36B, NRIP1, PCYT1B, POLA1, CFP, ELK1, ARAF, JADE3, RGN, SNORA11C, LINC01545, BRD10, NR0B1, FAM47C, RIC1, PDCD1LG2, HUWE1, MIRLET7F2, HSD17B10, MIR98, RIBC1,
SMC1A, ZDHHC21, KLHL1, PLPP6, POTED, DDR2, TTC39B, MIR4770, DMAC1, VCX3B, MID1IP1, PPP1R2C, MPC1L, MED14, ATP6AP2, DCAF8L2, CXorf38, RPGR, OTC, FAM47B, ZNF182, SYN1, ZNF674, ZNF41, MIR4769,
ZNF674-AS1, TIMP1, MIR222, MIR221, UXT, UXT-AS1, ZNF157, RP2, NYX, DDX3X, GPR34, MAGEB16, SSX5, SSX3, TSPYL2, GPR173, CCDC171, CDC37L1, PDK3, LINC00583, MIR3156-3, CFAP47, FAM9B, FAM9A, PCDH15,
MAOA, LOC100288814, MAOB, PRRG1, CHST7, CXXC1P1, GPR82, LOC100132831, USP9X, TLR8-AS1, TLR8, GLIS3-AS1, TYRP1, RLN1, SLC38A5, FTSJ1, PORCN, EBP, MAGED1, SSX7, GSPT2, SPANXN5, XAGE5, SSX8P, XAGE3,
KDM5C, ARSH, ASB9, STAM, MAGEB1, MAGEB2, MAGEB3, MAGEB4, TMEM47, FAM47A, SLC9A7, KRABD4, OR4N3P, HPSE2, GAGE4, PPP1R3F, GAGE13, GAGE12I, GAGE2A, GAGE2E, GAGE7, FOXP3, GAGE12J, GAGE5, GAGE2B,
GAGE12F, GAGE2C, GAGE2D, GAGE8, RBM3, GAGE12D, GAGE12H, GAGE12B, GAGE1, GAGE6, WDR13, CACNA1F, GAGE12E, GAGE12G, CCDC22, TBC1D25, GAGE12C, IQSEC2, LOC389906, LANCL3, MXRA5, LINC01546, ARSL, ARSD, SH3KBP1,
SPATA6L, STMN4, TAF2, TSPAN7, ZNF81, ADGRG2, REREP3, SCARA5, TIMM17B, ERAS, MAGIX, MIR500B, MIR501, GPKOW, PQBP1, PCSK1N, SLC35A2, CCNB3, PIM2, PLP2, MIR500A, MIR532, MIR502, SYP, MIR188,
WDR45, PRICKLE3, MIR660, GATA1, MIR362, WAS, GLOD5, SUV39H1, SSX1, DOCK8-AS1, BMP15, NUDT11, ZNF623, MAP3K15, MIR548F5, GPR143, MIR651, FUNDC1, PRPS2, LURAP1L, AKAP4, HDAC6, PRAF2, OTUD5, GRIPAP1,
KCND1, DGKK, TFE3, CCDC120, USP27X-DT, USP27X, NUDT10, MIR99AHG, DMRT2, PUM3, VLDLR, KCNV2, VLDLR-AS1, ADAMTSL1, CSTF3-DT, CSTF3, LINC01281, DIPK2B, C11orf91, PAGE1, PAGE4, KIR3DL1, DMRT3, CNTLN, FBXO3,
SLC1A1, KLF12, CTDSPL, ANOS1, HIPK3, LINC00294, CASK, PRKX, DMRT1, CHODL, MIR5582, SNORD67, LMO2, NAT10, LTBP1, LOC100507205, MIR129-2, MIR670, HNRNPKP3, API5, NCAM2, VCX2, KIAA1549L, CSTPP1, SAXO1,
CAPRIN1, C11orf96, SEC14L1P1, ACCS, LRP4-AS1, CHRM4, MDK, MIR4688, DGKZ, CREB3L1, HSD17B12, TTC17, CD82, BCOR, DUSP21, MIR3973, FJX1, SPRNP1, USP25, ARSF, SLC24A2, RAG1, RAG2, ACCSL, EXT2,
ZNF408, CKAP5, MIR3160-2, MIR3160-1, CSH2, FREY1, LARGE2, PEX16, TRAF6, SYCE1, SLC35C1, AK3, MAPK8IP1, ALKBH3, ALKBH3-AS1, CRY2, FNBP4, AGBL2, ALX4, F2, ARHGAP1, MID1, EFHC2, RFX3, GH2,
SLC5A12, TRIM44, LIN7C, CCDC34, BBOX1, BDNF-AS, NFIB, SYT13, LRP4, GRM7, PAX6, MIR1343, ELF5, GLDC, ATG13, EIF3M, RCN1, DEPDC7, PTPMT1, FAM180B, C1QTNF4, KBTBD4, NDUFS3, MTCH2, WWC3,
FIBIN, LINC02716, BDNF, CLCN5, LOC100507384, TP53I11, LOC221122, OR4N4, NUP160, CAT, FREM1, RCL1, HARBI1, AMBRA1, CCDC73, PRRG4, PAX6-AS1, NLGN4X, ARL14EP, MUC15, FSHB, COMMD9, MIR610, MIR548AJ2, CD44,
CD59, APIP, IFTAP, ABTB2, BNC2, QSER1, KCNA4, PAMR1, OR4C46, RNU6-16P, LGR4, KIF18A, ZNF630, SSX6P, DCDC1, PRDM11, PIR, OR4A5, OBI1-AS1, EHF, IMMP1L, CHST1, PIR-FIGF, OR5AK2, OR5AK4P
